Establishment Of Sister Chromatid Cohesion R-HSA-2468052
Homo sapiens, Enrichr library Reactome 2022

Set type: genes taking part in a curated pathway
Resource: https://reactome.org/download-data

Genes (11):
PMEPA1, PDS5B, WAPL, CDCA5, SMC3, ESCO1, PDS5A, ESCO2, SMC1A, STAG2, RAD21
